Organism: Mus musculus
Source: Enrichr library MGI Mammalian Phenotype 2017
Set type: genes associated with a phenotype

Genes (344):
Hook3, C1ql3, Dmbx1, Cadps2, Ap2b1, Abca2, Apoe, Lrrc7, Cnr1, Arhgef11, Ces1g, Gstm5, Dgat1, Ciz1, Otog, Shank2, Gdi2, Rimklb, Mcoln3, Zfp202, Ptprf, Crem, Lmx1a, Fezf2, Myo5a,
Atrn, Gabra3, Chrnb2, Nrg1, Rsbn1, Gabrb2, Esr1, Ap4e1, Gfi1, Ilk, Gpr50, Plekha3, Gnasas1, Ddr1, Adam11, Ywhaz, Ryr3, Slitrk6, Brca1, Prkar2b, Mir128-2, Fez1, Shank3, Ush1c, Slc13a5,
Atf2, Cox4i1, Gabra1, Htr2c, Btbd9, Ppp1r9b, Pde11a, Mc2r, Hmx3, Ift88, Kcnh1, En1, Cyp4b1, Arx, Mfsd2a, Mchr1, Arvcf, Slc6a5, Drd3, Hsd17b11, Dtnbp1, Nptn, Sobp, Ppp4r2, Camk2a,
Stx1a, Myo6, Cdk5r1, Zeb1, Mapk3, Tuba1a, Thra, Tubb2b, Snap91, Nlgn3, Kcnj3, Sorcs2, Gpr83, Whrn, Cbl, Maob, Frrs1l, Fgf14, Cntnap2, Galp, B3galt2, Psap, Lpar5, Ago1, Ifit2,
Zdhhc17, Cacna1g, Bace1, Ccny, Kcnip3, Pparg, Cdh23, Nab2, Adcyap1, Fgf3, Ppm1f, Cers6, Zbtb4, Bdnf, Afmid, Chrd, Grm6, Dgkb, Ndrg4, Slc44a1, Chat, Zic2, Unc5c, Satb1, Crebrf,
Chd7, Pcdh9, Tbx10, Chn1, Wsb2, Gabbr1, Gnas, Srr, Prmt8, Ptprg, Lsamp, Snap25, Aadat, Glycam1, Fbxo11, Slc12a2, Ophn1, Otc, Ap3b2, Fosb, Grk6, Sh3kbp1, Tor1a, Chrnb3, Kcnb1,
Igf2bp1, L2hgdh, Impa1, Vim, Elfn1, Pkd2l2, Esrp1, Ncald, Gpat3, Ctdsp1, Fos, Gria2, Tmem63b, Lmtk3, Pard3b, Tspyl2, Clcn3, Adcy3, Npas4, Slc6a3, Tmod2, Arl6ip1, Sgip1, Cdkl5, Npas3,
Slc6a1, Zbtb20, Nsun2, Tmem151b, Ntrk2, Grpr, Celf4, Oprd1, Adcyap1r1, Grin2b, Mapt, Drd1, Gria4, Tppp, Lrrc4, Htr1a, Actl6b, Map6, Gpr22, Cyfip2, Slc18a3, Foxi1, Thrb, Myl4, Zdhhc23,
Chrm1, Abcd2, Wdr47, Kcnq1, Hmx2, Gnal, Per1, Rad18, Gabrb3, Mecp2, Atp1a3, Brinp1, Adipor2, Tgfb1, Glra1, Gabrg2, Dll1, Rpe65, Pou4f3, Eif4g2, Hdac4, Pitx3, Tst, Tnc, Braf,
Grm2, Neurod1, Mmp16, Gria1, Htt, Macrod2, Ptms, Rubie, Abcg1, Slc17a8, Fxr2, Grid2, Slc12a6, Cckbr, Cckar, Selenop, Pcdh15, Sirt2, Zfp521, Timm22, Gabra5, Gnao1, Erbb4, Mid1, Crebbp,
Prom2, Disc1, En2, Akt1, Uchl1, Cpe, Nox3, Smurf1, Nr4a3, Comt, Cacna1b, Kif1b, Chrm4, Dusp11, Usp2, Aspa, Dnajb9, Ldlr, Ppargc1a, Clock, Gng8, Oxtr, Nutf2, Prpf6, Agt,
Slc45a2, Gsk3a, Nr4a2, Aktip, Basp1, Khdrbs3, Lclat1, Gpr21, Gtf2ird1, Klf7, Zfp142, Npy1r, Pla2g6, Zscan10, Plin2, Mindy1, Mgll, Gabbr2, Ush1g, Acer1, Rgs4, Tacr1, Agrp, Cdk4, Miga1,
Cacng2, Arsa, Mysm1, Il6, Ap3d1, Snai2, Npy6r, Pde1b, Wfs1, Fmr1, Fto, Limk1, Slc6a4, Slc9a6, Mas1, Sp4, Rap2b, Plcb1, Pnpla6, KCNE1B, Kif3c, Mylip, Apaf1, Arrdc3, Pde4dip,
App, Slc6a8, Adgrb2, Ephb2, Emc10, Cacna2d3, Elmod1, Rnf10, Ptchd1, Lrrk2, Dkk3, Ewsr1, Atxn2, Csmd1, Usp42, Vldlr, Grin1, Myo7a, Frmd5

Gene list: MP:0001399 hyperactivity
